microRNA set: GAAGGUC
Species: Homo sapiens
Database: miEAA, miRBase Seed family mature

microRNAs (1):
hsa-miR-493-3p
